PMC7806950-mmc3.xlsx-Sheet6-Table S3 Comparison Of DEGs Following Targeting Of dSaCas9-repressors To DUX4 DUX4
Homo sapiens, Enrichr library Rummagene transcription factors

Study: PMC7806950
Set type: gene sets mined from supplementary tables of open-access papers
Resource: https://rummagene.com/

Genes (26):
- ACSM5 (acyl-CoA synthetase medium chain family member 5)
- ACTG2 (actin gamma 2, smooth muscle)
- CCKAR (cholecystokinin A receptor)
- CKM (creatine kinase, M-type)
- CMPK2 (cytidine/uridine monophosphate kinase 2)
- CNN1 (calponin 1)
- CSTA (cystatin A)
- DAW1 (dynein assembly factor with WD repeats 1)
- EPYC (epiphycan)
- FRAS1 (Fraser extracellular matrix complex subunit 1)
- GPRC5C (G protein-coupled receptor class C group 5 member C)
- GRIA1 (glutamate ionotropic receptor AMPA type subunit 1)
- ITGA8 (integrin subunit alpha 8)
- KREMEN2 (kringle containing transmembrane protein 2)
- LMOD1 (leiomodin 1)
- LY6E (lymphocyte antigen 6 family member E)
- PARP14 (poly(ADP-ribose) polymerase family member 14)
- PRELP (proline and arginine rich end leucine rich repeat protein)
- SCRG1 (stimulator of chondrogenesis 1)
- SLN (sarcolipin)
- SPTBN5 (spectrin beta, non-erythrocytic 5)
- SULT1E1 (sulfotransferase family 1E member 1)
- TM6SF1 (transmembrane 6 superfamily member 1)
- TPPP3 (tubulin polymerization promoting protein family member 3)
- TRIM14 (tripartite motif containing 14)
- TYMP (thymidine phosphorylase)
